# ham-1 (Stork-head box protein ham-1)

Organism: Caenorhabditis elegans
Source: ChIP-Atlas target genes
Method: ChIP-seq peaks within 5 kb of the transcription start site, averaged over public experiments; at most 1,000 genes are listed

Genes ranked by mean peak score (999):
nspc-20, nspc-19, nspc-18, nspc-17, nspc-16, D1025.1, W04G3.11, W02H3.3, ufm-1, tomm-7, tag-307, rpl-35, coq-5, timm-17B.1, tctn-1, rpl-18A, cyc-2.1, Y17G9B.5, Y17G9B.4, ZK899.6, ZK899.5, nep-25, lec-5, ZK1248.17, H41C03.3,
cdc-48.1, C06A1.7, C06A1.6, Y41G9A.17, rpl-15, K11H12.8, K11H12.1, rps-20, ekl-4, Y105E8A.14, Y105E8A.13, tasp-1, rnf-113, hpl-2, dpy-28, K01G5.10, cox-5A, gtr-1, F25E2.2, F20B6.9, F55G7.5, F55G7.3, tir-1, rpl-3, brc-1,
acs-19, xol-1, mom-1, lev-9, cest-16, spcs-3, dpf-6, K12H4.6, K12H4.5, K12H4.3, mals-1, stc-1, iff-2, F54C9.14, ska-3, rps-12, rcan-1, pst-2, F54E7.9, nspc-15, nspc-14, F19H6.6, F19H6.5, srdf-2.1, tag-115,
rpl-12, lin-54, cox-11, JC8.7, JC8.4, pwp-1, T27A8.7, T27A8.2, mog-4, rps-19, hsr-9, T05F1.2, F22H10.3, F22H10.2, rps-3A, ins-17, ifet-1, eelo-2, glb-27, set-16, drr-2, acbp-5, T12D8.10, suco-1, rpn-8,
mrps-6, egg-5, R12E2.11, fbxb-58, ZK380.2, ins-39, mage-1, F40E3.3, serp-1.1, acox-1.6, ins-13, hlh-27, acdh-2, C17C3.24, pef-1, fbxa-55, tag-340, nhl-2, kbp-2, F58D12.3, pugs-9, W08E12.7, W08E12.6, ttc-7, hlh-33,
ddp-1, sys-1, eif-3.C, T23D8.3, cox-18, cct-8, Y55F3AR.2, tbcc-1, cox-6B, Y71H2AM.6, nduc-2, Y71H2AM.20, ints-4, cox-4, W09C5.12, rba-1, nra-2, lin-53, ate-1, K07A1.10, mig-5, dylt-3, cct-1, T05C12.4, vha-15,
rpl-11.2, AH9.1, nas-6, puf-9, dct-11, atat-2, nekl-3, F17E5.2, tald-1, set-21, rpl-7A, ell-1, mcrs-1, atp-1, T26E3.7, wip-1, mdt-11, larp-1, R144.3, R144.13, gpap-1, scpr-1, C34C12.8, rps-28, Y41D4B.4,
mans-3, EGAP5.1, cat-2, spp-16, sec-61.G, F32D8.7, F32D8.5, F32D8.4, F32D8.14, F32D8.13, F32D8.12, K08F11.1, hlh-29, Y39B6A.43, Y39B6A.42, gcc-2, cbp-1, nlp-4, exos-3, dhhc-12, che-13, ndub-10, F59C6.18, F59C6.16, F59C6.12,
nstp-10, mdf-1, his-41, his-37, his-35, ehbp-1, C50F4.6, dnsn-1, C24H12.4, uaf-1, rab-18, par-2, kbp-4, tim-1, Y75B8A.23, spe-41, K01A11.3, C34C12.2, C34C12.12, C34C12.1, mrck-1, F31F7.2, hpk-1, xrn-2, rpl-37A,
bop-1, W03H9.1, K08D10.11, ntl-11, fdx-2, Y73F8A.26, rbc-2, ceh-44, ndua-8, Y54F10AM.15, twk-30, rps-15, F36A2.9, F36A2.7, tra-3, dld-1, nspg-9, rcor-1, uggt-1, F48E3.6, mdt-19, apb-1, cmtr-1, tba-1, rfc-4,
panl-2, hrdl-1, eef-1A.1, drsh-1, cox-5B, F31E3.2, F31E3.12, 2L52.1, nlp-40, max-2, F18A11.5, sco-1, miro-1, gtf-2F1, C01F1.6, rml-4, fust-1, T07F8.1, C27H5.2, phip-1, nrde-2, atad-3, F54B3.1, vig-1, pot-3,
spe-45, rps-23, dpm-3, top-2, npp-3, paic-1, ntl-2.1, B0286.1, ztf-7, lipl-2, F46B6.6, lgc-40, T24D8.6, F43E12.1, Y105C5A.13, Y105C5A.1272, Y105C5A.1268, Y105C5A.12, bet-2, dnj-9, nssp-16, ttr-59, ttr-30, epg-7, tomm-20,
snb-2, F23H12.3, vps-36, eef-1G, ctf-4, dbd-16, C14A11.9, C14A11.6, C14A11.5, trap-3, sec-61.B, eri-5, Y38F2AR.3, ttc-36, mtcu-2, tmed-3, syp-6, mei-2, ipgm-1, bag-1, lam-1, W03F8.6, W03F8.4, mtrf-1L, sym-4,
idhb-1, cysl-1, ZC506.1, cmd-1, rps-15A, polh-1, F53A3.7, arrd-10, F58G1.7, rpn-11, K07D4.2, secs-1, prp-38, plrg-1, C29A12.22, malt-1, ceh-38, trap-2, ile-2, dyf-11, T04G9.7, T04G9.4, pqn-51, exc-14, cwp-4,
K11D12.14, K11D12.12, F52G2.3, srbc-27, T27C5.10, ivph-3, eel-1, lhfp-4, hsp-1, gln-5, clec-196, sri-5, rsr-1, pigl-1, F28D9.4, spas-1, pqn-16, gad-3, snr-2, ola-1, gcy-35, casc-3, W08E3.4, lact-1, grd-7,
F46H5.2, txt-10, ppm-1.A, degt-1, F25D1.8, vps-39, ins-10, vha-8, C17H12.2, mek-5, C37A2.8, ain-1, F59C12.3, spc-1, pyk-1, mrpl-54, eef-2, clsp-1, F25H5.10, pde-12, hex-3, fbxb-85, tmie-1, sec-15, C28G1.6,
C28G1.2, hat-1, chl-1, M03C11.3, col-94, col-93, col-92, pkhm-2, F36A2.10, set-4, ttc-39B, C32D5.14, rpl-32, frm-5.2, hst-2, C34F6.5, C34F6.11, asic-2, T28F4.1, unc-32, lin-9, F56C3.9, F56C3.8, F56C3.1, idpp-2,
vps-32.1, icd-1, C56C10.9, C56C10.7, F54C9.7, rpb-7, col-41, Y54E10BR.2, rpb-11, lem-2, W01G7.4, C05G5.3, haf-3, F57A10.4, F57A10.2, ulp-1, prp-19, emb-1, cid-1, T10F2.2, K10D2.5, pdhk-2, klp-6, nssp-33, C45G9.6,
ruvb-2, T22D1.3, T22D1.18, gtnt-47, rsp-2, rsp-1, W02B12.1, cnk-1, inpp-4B, wrt-5, pcn-1, rab-7, orc-2, mex-1, gmps-1, cyn-4, copz-1, cap-2, W03C9.5, srd-20, seip-1, jamp-1, sor-1, cnnm-3, clec-265,
M02F4.2, pph-6, Y48D7A.1, Y41G9A.6, rpl-5, col-38, bcs-1, F54C9.3, rps-10, tmem-39, D1007.4, nssp-5, nssp-4, D1007.10, rpl-22, ify-1, C27A2.12, Y17G7B.17, Y116A8A.6, Y116A8A.2, Y116A8A.150, ndk-1, F25H2.7, cert-1, T28B8.1,
C05G5.7, wshc-2, gst-29, gst-28, gst-27, gst-26, ckb-3, ckb-2, ckb-1, sir-2.4, simr-1, C06A5.3, tag-65, ccz-1, K03A11.1, C53C7.3, lig-4, akap-17A, clk-2, C07H6.2, epg-9, Y69A2AR.47, prdx-2, algn-2, agt-2,
F09E5.3, F09E5.12, F09E5.8, nssp-17, pals-27, pals-26, B0284.3, W05H7.1, zfp-3, ucr-2.2, ocr-3, dpy-5, atp-3, utp-14, F27C1.3, F27C1.2, F27C1.1, his-68, his-67, alg-5, col-185, F18H3.1, hsp-3, C45B2.8, C15H9.5,
mfsd-13.1, imb-1, acl-11, tub-2, scm-1, eef-1A.2, Y71G12A.5, nhr-142, ZC250.2, F44E7.9, xpo-2, imb-3, rps-16, mut-15, hsp-60, hrde-2, fib-1, Y22D7AL.9, Y22D7AL.10, T01C3.11, usp-39, ssna-1, spl-1, rps-24, nep-18,
ears-2, T07A9.14, uncp-18, rsl-24D1, npp-14, cel-1, epn-1, sulp-3, drap-1, cal-7, aqp-4, aagr-3, sup-26, R10E4.3, rpsa-1, rbg-3, B0393.8, fbxl-2, F02E9.5, F02E9.10, C03D6.1, acd-3, C27C12.4, C27C12.1, F39F10.4,
trpp-3, mrps-23, clu-1, prp-40, rpl-31, sac-2, chmp-7, T24B8.7, sms-2, arr-1, apm-3, copb-1, Y25C1A.8, sdha-1, nspc-7, nspc-6, nspc-2, D2021.4, lgc-21, clc-22, Y14H12A.2, Y14H12A.1, rme-4, Y57G11C.22, Y57G11C.20,
taf-12, cgh-1, C07H6.9, sap-140, set-26, tsr-2, wapl-1, htz-1, fbxb-75, chat-1, R08C7.12, mrps-11, sqd-1, lsm-8, Y73B6BL.29, tba-2, rpa-2, prx-11, pbs-2, kin-35, gale-1, fbxa-140, eif-6, M04F3.4, C47B2.2,
rpl-23A.1, glit-1, dnj-14, dhhc-10, cdk-7, Y39G10AR.11, pbrm-1, F52G3.7, F52G3.1, C26C6.8, pole-2, ints-6, hst-1, snrp-3, unc-85, tsn-1, F10G7.9, rps-4, deb-1, Y43B11AR.3, mrpl-28, etr-1, T25D3.3, rnh-1.0, citk-2,
F59A6.11, F59A6.10, pxd-1, tif-1A, scc-1, rpn-5, prp-8, inpp-5K, bath-42, hmgs-1, F25B4.7, prp-39, F25B4.4, rme-6, rei-2, pigx-1, trul-1, mrpl-41, misc-1, djr-1.1, B0432.9, B0432.10, hsp-90, gasr-8, C47E8.4,
C47E8.11, dpy-21, Y59A8B.24, smu-1, cTel55X.1, smr-1, vha-13, chd-7, cept-2, W09C3.4, spcs-2, mrg-1, enu-3.5, cec-7, Y37D8A.6, sucl-1, C05G5.5, wwp-1, psf-3, icd-2, dbd-1, mif-4, ipla-6, blos-2, let-70,
klc-1, atg-7, Y5F2A.4, F09A5.3, unc-16, mut-7, eif-2Balpha, cdc-6, acin-1, ZK1098.9, ZK1098.12, Y47D9A.4, C43E11.9, col-128, M04B2.7, tmem-258, mdt-6, Y57E12AR.1, Y57E12AL.6, Y57E12AL.2, Y57E12AL.1, nssp-53, sor-3, C04E7.1, cutl-18,
T03F7.7, ztf-13, sec-3, lin-7, Y54G11A.9, Y54G11A.17, elof-1, bpl-1, F13H8.8, F13H8.2, sdc-2, hpo-34, tres-1, msrp-2, haf-9, F13C5.2, wve-1, fau-1, rpl-39, grl-10, cyp-32A1, R06C1.4, C26F1.3, mfb-1, snr-4,
rpt-1, mif-2, cpr-1, Y38F2AR.12, tbc-20, eif-3.B, Y54E2A.10, fnip-2, T04C4.3, swsn-3, ins-37, F08G2.5, F08G2.4, mrpl-15, Y50D4B.2, clc-9, lin-41, slc-25A37, metl-1, cisd-1, W02B12.16, ngat-1, supr-1, dnj-28, nurf-1,
unc-112, set-5, W09C3.3, prx-1, mgrn-1, gphr-2, pcaf-1, Y47G6A.18, tsp-21, nra-3, dpy-23, mtp-18, lgc-26, bca-1, attf-2, T13C5.6, F09G2.8, F09G2.2, F09G2.1, C14F11.7, atrn-1, W05H12.4, tmem-184, C01A2.1, pqn-29,
ppm-2, dbd-10, fos-1, cpg-4, gpx-4, egrh-3, Y94H6A.3, svop-1, lnkn-1, ZK637.4, famh-136, ZK637.14, R11.4, F23A7.8, F23A7.4, xbx-5, srxa-8, srd-43, srd-42, mtm-3, F46G10.1, imp-2, enpl-1, sre-48, Y39G8B.9,
Y39G8B.2, Y39G8B.1, otub-2, R119.5, ima-2, hrpk-1, rps-27A, H06I04.6, H06I04.3, rpl-13A, mrpl-35, M01F1.8, M01F1.4, lias-1, xbx-9, vps-22, rpl-28, nca-2, mrpl-49, R11D1.13, nssp-67, zfyv-19, C27F2.9, C27F2.4, vha-12,
mrp-6, ufbp-1, slrp-1, rpn-3, nuaf-1, hsp-110, grl-17, bir-2, C56A3.8, zip-11, C04A11.5, C04A11.2, C04A11.1, rab-14, nipi-3, scpl-3, sdz-8, pafo-1, lsm-7, lgg-2, fic-1, dnc-1, C55A6.7, C55A6.4, C55A6.11,
ash-2, Y17G7B.21, nosr-1, snrp-40.1, inx-2, F08G12.3, knl-3, cct-7, T10B5.4, T10B5.3, nhr-47, dnj-19, gtf-2E2, dnj-13, F54D5.9, F54D5.7, dhgd-1, ahsa-1, C01G10.9, C01G10.7, C01G10.6, C01G10.5, C01G10.4, C01G10.18, C01G10.15,
C01G10.10, nhr-20, F43C1.7, kel-3, cdk-5, abcf-2, T27E9.2, M106.8, his-65, his-57, his-47, tbc-13, atf-6, F45E6.1, C06G1.1, ubxn-3, mrpl-32, F48A11.4, F44E7.5, F44E7.4, arrd-19, arrd-18, F35F10.14, F35F10.13, F35F10.1,
C17B7.14, prmt-5, nex-1, atp-2, C34E10.12, C34E10.10, nmur-3, asb-2, pigq-1, pfd-1, F01G4.6, C08F8.2, atx-2, ecps-1, ubc-6, cah-2, aka-1, yju-2, rps-14, rpl-36, epg-4, ndab-2, thoc-7, rpl-29, hda-4,
mlc-2, C36E6.2, met-1, cogc-5, C43E11.12, atfs-1, fbxa-136, tmed-10, str-141, F47G9.6, mtm-5, Y34B4A.7, swsn-7, nrf-6, vti-1, mrps-7, Y57G11C.5, Y57G11C.3, zip-2, ubq-2, frg-1, eif-2beta, dod-18, cyc-1
